Organism: Homo sapiens
Source: Human Phenotype Ontology gene annotations

Genes with this phenotype in their diseases (3):
- C1QC (complement C1q C chain): C1q Deficiency 3 (OMIM:620322, 1/1)
- IKBKG (inhibitor of nuclear factor kappa B kinase regulatory subunit gamma): ectodermal dysplasia and immunodeficiency 1 (OMIM:300291, 1/1)
- IL2RG (interleukin 2 receptor subunit gamma): T-B+ severe combined immunodeficiency due to gamma chain deficiency (OMIM:300400)

Phenotype: Recurrent bacterial meningitis
An increased susceptibility to bacterial meningitis as manifested by a medical history of recurrent episodes of bacterial meningitis.
Identifier: HP:0007274
Parent terms: is a Recurrent meningitis; is a Bacterial meningitis
